Organism: Homo sapiens
Source: ChEA3 tissue library, pancreas
Content: genes co-expressed with the factor in samples of this tissue

Co-expressed genes (300):
NMD3 GNPDA2 TRAPPC13 SNX4 NANP MMADHC MTERF1 MARCHF7 ASNSD1 FASTKD2 CCNC GNL3 SLC25A32 ZNF624 ZNF680 GRPEL2 UBE2W THAP9 ATG5 IQCB1 COPS2 CTDSPL2 TRA2B RIOK2 TBK1
VMA21 CLPX HSF2 PRMT9 CSNK1A1 IMPA1 ASTE1 FAM220A ZNF35 SHLD3 HBS1L KLHL15 RLIG1 CEP97 CNEP1R1 ZNF420 ZNF143 POLR3F FBXO30 ZNF614 ZUP1 SP4 ZNF570 ATG4A ARMC1
PM20D2 RNF138 COQ10B HOMER1 RMP64 ZFAND4 BLTP3B AAGAB SRFBP1 WDR43 RAD17 ZNF410 TADA1 KRABD4 CEBPZ CCSAP USP45 ZBTB33 TRIM23 ZNF845 PRELID3B ZNF256 SAR1A MIOS RBM27
ZNF625 AP1AR GFM1 COPS3 ABHD17B TRUB1 XPO4 ZNF473 NCK1 TBC1D23 SMU1 RLF DCLRE1A HUS1 UMAD1 AIMP1 POLR2M DCUN1D1 GTF2H1 SBNO1 MIER3 WTAP ZNF569 PRIMPOL TRPC1
FAM171B TRMO IFT57 ZNF639 MCM9 TOMM70 TSN FYTTD1 EIF2S1 SDE2 AFG1L QRSL1 ETF1 WAPL BIRC2 ARL4A USP16 CDKL3 TNPO1 CHUK WDR36 CCDC126 SPRTN NDUFAF7 HACE1
PPP1R2 GPATCH11 NKIRAS1 LCA5L ATR EPM2A ZNF267 ZNF433 ZC3H15 VTA1 UTP15 SPAST FNIP1 STEEP1 VBP1 RSL24D1 DNAJC27 CRY1 APTX THUMPD3 ABCE1 PSMD14 LIN7C ZBTB6 SLC71A1
RPL7 COPS4 SRSF3 ISCA1 AZI2 MATCAP2 TRMT11 RNGTT ATAD1 SHLD2 INTS14 ZNF507 WDR20 ZFX ZBTB24 DUS4L HELQ RWDD4 NOL10 RINT1 MIX23 NUP58 SEC22A ZNF138 TASP1
ZNF230 KATNA1 PRPS1 TMEM68 GHITM OSBPL11 FBXO45 MFSD8 ADNP2 HAUS2 SLC25A12 ARMC8 PCGF6 PPHLN1 GPHRA ARMCX5 TIPARP TMED5 CCNT1 PGGT1B ERCC8 PSMD12 ZNF484 LYSMD3 WDR53
EAF1 ZNF57 DYNC1LI1 KANSL2 ASAH2B RIOX2 DCUN1D4 HNRNPC SNX14 MAPK6 PPP4R2 LL22NC03-80A10.6 USP27X RBBP5 TRMT10C SNX13 RNASEH1 SLC10A7 UBA3 PAQR3 KIAA1586 SAMD8 OTUD6B SEC22C ZXDA
RRN3 MIS12 MTX3 POLR1F MTRR NGDN NAA35 PPP2R1B TIMM21 RCHY1 EIF3E ZNF222 SNX2 AC000367.1 PNO1 CNBP HAT1 DCAF13 MTM1 FBXO33 PPP1CC ARMC2 FBXW11 LRRC40 POC5
PSMC6 SNX16 ZNF595 PNPLA8 SIRT1 POPDC3 RAB39A RNF139 RP11-134F2.8 ZNF805 SNIP1 ZNF699 TMEM39A RARS1 MKRN2 RBM18 ATG3 TYW3 AKIRIN1 DDX1 SCFD1 PPP2CA PSMD10 GCFC2 TTC21B
TMEM38B FBXO28 TATDN1 IPMK ZKSCAN2 MIMS1 ACAP2 MKLN1 ZXDB USP37 SRRD IFT88 IDH3A NADK2 ZBTB21 TAF13 SLC30A9 IBTK EIF2A ZNF23 VRK2 TCEA1 DNTTIP2 HSPA9 MAPRE1

Transcription factor: MYNN (myoneurin)
